Organism: Homo sapiens
Source: Enrichr library PFOCR Pathways 2023
Set type: genes read from a pathway figure of a published paper
Resource: https://pfocr.wikipathways.org/

Genes (17):
AHR APCS CD4 FOXP3 GATA3 IL10 IL13 IL2 IL21 IL22 IL22B IL4 IL6 STAT1 STAT3 STAT6 TNF

Gene list: PMC4100143 F1
Study: PMC4100143
